COGNITIVE PERFORMANCE (PROCESSING SPEED)
Homo sapiens, Enrichr library GWAS Catalog 2025

Set type: genes mapped to variants associated with a trait
Resource: https://www.ebi.ac.uk/gwas

Genes (13):
MAPT, SIPA1L3, IFNGR1, RPAP3, LRP1B, NUDT13, ZNF487, CDH23, SPRED1, SERPINB10, CTNND2, NCKAP5, SEMA3E
